Organism: Homo sapiens
Source: Blood transcription modules (Li and others, 2014)

Genes (17):
NUP42, RAN, NUP133, NUP88, RANBP1, NUP37, NUP35, NUP205, NUP160, NUP62, NUP54, SEH1L, NUP43, NUP107, NUP155, XPO1, NUP85

Module: nuclear pore complex (M106.0)
